# Apoptosis induced DNA fragmentation

Organism: Homo sapiens
Source: miEAA, miRPathDB Reactome mature

microRNAs (20):
- hsa-let-7g-3p
- hsa-miR-1276
- hsa-miR-146a-3p
- hsa-miR-181b-5p
- hsa-miR-186-5p
- hsa-miR-193b-3p
- hsa-miR-219a-1-3p
- hsa-miR-34a-5p
- hsa-miR-374c-3p
- hsa-miR-3940-5p
- hsa-miR-4507
- hsa-miR-4766-5p
- hsa-miR-5693
- hsa-miR-582-5p
- hsa-miR-652-3p
- hsa-miR-6822-3p
- hsa-miR-6839-3p
- hsa-miR-760
- hsa-miR-8057
- hsa-miR-891b
